GO term: stress fiber
Species: Caenorhabditis elegans
Database: Gene Ontology annotations
Description: A contractile actin filament bundle that consists of short actin filaments with alternating polarity, cross-linked by alpha-actinin and possibly other actin bundling proteins, and with myosin present in a periodic distribution along the fiber.
Identifier: GO:0001725
Synonyms: stress fibre
Parent terms: is a actomyosin; is a contractile actin filament bundle
Aspect: cellular component
Evidence codes: IBA biological aspect of ancestor; IDA direct assay; IEA electronic annotation

Genes annotated directly (3):
- dnc-4 (Dynactin subunit 4): located in, IEA
- nab-1 (Neurabin-1): located in, IDA PMID:22231427
- unc-87 (Protein unc-87): located in, IDA PMID:11096113

Genes annotated directly: is active in, IBA (4):
alp-1, lim-8, ZK1321.4, zyx-1
